LYS12
Saccharomyces cerevisiae, YeastEnrichr library PPI Hubs BioGRID 2018

Set type: interaction partners of the named gene

Genes (64):
AHA1, ALD6, ART5, BFR1, CDC28, CDC45, CHC1, CLU1, COP1, COX20, CRM1, CSE1, CTR9, DED81, ECM29, EFT1, EMW1, ERG13, GCN1, GFA1, GGA2, HSP82, IDH2, JID1, KAP123,
KIN28, LCB2, MAM33, MET10, MIC60, MKK2, MMS22, NAP1, OSH6, PSA1, PSE1, RPL10, RPS0B, RPS5, RVB1, RVS167, RXT2, SBP1, SEC27, SLT2, SPB4, SPT10, SPT21, SRO9, SSA4,
SSB2, SSC1, TIF4631, TUB1, TUB2, UBC, UFD4, URA2, URA7, VPS13, YHR020W, YHR138C, YKU80, YPT11
